Organism: Homo sapiens
Source: Enrichr library Rummagene transcription factors
Set type: gene sets mined from supplementary tables of open-access papers
Resource: https://rummagene.com/

Genes (42):
- ABAT (4-aminobutyrate aminotransferase)
- AIPL1 (AIP like 1 HSP90 co-chaperone)
- AR (androgen receptor)
- ASS1 (argininosuccinate synthase 1)
- ATP10D (ATPase phospholipid transporting 10D (putative))
- BCL11A (BCL11 transcription factor A)
- BOC (BOC cell adhesion associated, oncogene regulated)
- CACNA2D2 (calcium voltage-gated channel auxiliary subunit alpha2delta 2)
- CADM4 (cell adhesion molecule 4)
- CAV1 (caveolin 1)
- CLU (clusterin)
- CTBP2 (C-terminal binding protein 2)
- DNMT3B (DNA methyltransferase 3 beta)
- EDIL3 (EGF like and discoidin domains 3)
- FAM78B (family with sequence similarity 78 member B)
- FOXN3 (forkhead box N3)
- GBX2 (gastrulation brain homeobox 2)
- GPC4 (glypican 4)
- GULP1 (GULP PTB domain containing engulfment adaptor 1)
- GYG1 (glycogenin 1)
- MBTD1 (mbt domain containing 1)
- MPPED2 (metallophosphoesterase domain containing 2)
- NANOG (Nanog homeobox)
- NANOGP1 (Nanog homeobox pseudogene 1)
- NANOGP8 (Nanog homeobox retrogene P8)
- NFIX (nuclear factor I X)
- PDE4B (phosphodiesterase 4B)
- PHACTR1 (phosphatase and actin regulator 1)
- RMND5A (required for meiotic nuclear division 5 homolog A)
- RNF4 (ring finger protein 4)
- RRAGD (Ras related GTP binding D)
- SLAIN1 (SLAIN family member 1)
- SMARCA2 (SWI/SNF related BAF chromatin remodeling complex subunit ATPase 2)
- SNRPN (small nuclear ribonucleoprotein polypeptide N)
- SNURF (SNRPN upstream open reading frame)
- TET1 (tet methylcytosine dioxygenase 1)
- TRIML2 (tripartite motif family like 2)
- URGCP (upregulator of cell proliferation)
- USP44 (ubiquitin specific peptidase 44)
- USP48 (ubiquitin specific peptidase 48)
- YPEL1 (yippee like 1)
- ZNF219 (zinc finger protein 219)

Gene list: PMC8390679-41467 2021 25186 MOESM5 ESM.xlsx-SOX2-Unnamed 2 SOX2
Study: PMC8390679
